Organism: Danio rerio
Source: Alliance of Genome Resources disease annotations
Evidence codes: IEA electronic annotation

Associated genes (2):
- aimp1a (aminoacyl tRNA synthetase complex interacting multifunctional protein 1a): implicated via orthology, IEA based on AIMP1 (Hsa)
- aimp1b (aminoacyl tRNA synthetase complex interacting multifunctional protein 1b): implicated via orthology, IEA based on AIMP1 (Hsa)

Disease: hypomyelinating leukodystrophy 3
A hypomyelinating leukodystrophy characterized by autosomal recessive inheritance of early infantile onset of global developmental delay, lack of development, lack of speech acquisition, and peripheral spasticity associated with decreased myelination in the central nervous system that has material basis in homozygous mutation in the AIMP1 gene on chromosome 4q24.
Identifier: DOID:0060790
Synonyms: HLD3; leukodystrophy, hypomyelinating, 3; Pelizaeus-Merzbacher-like disease, autosomal recessive, 2; Pelizaeus-Merzbacher-like disease due to AIMP1 mutation; perinatal sudanophilic leukodystrophy
Parent terms: is a autosomal recessive disease; is a hypomyelinating leukodystrophy
